Perlecan (HSPG)
Therapeutic Target Database, discontinued target

Gene: HSPG2
Synonyms: LG3 peptide; Basement membranespecific heparan sulfate proteoglycan coreprotein; Basement membrane-specific heparan sulfate proteoglycan core protein
Function: Component of the glomerular basement membrane (GBM), responsible for the fixed negative electrostatic membrane charge, and which provides a barrier which is both size- and charge-selective. It serves as an attachment substrate for cells. Plays essential roles in vascularization. Critical for normal heart development and for regulating the vascular response to injury. Also required for avascular cartilage development. Integral component of basement membranes.

Drugs by highest clinical status
Discontinued in Phase 1: RUS 3108 (modulator)
